Organism: Candida tropicalis MYA-3404
Source: Gene Ontology annotations
Aspect: biological process
Evidence codes: IEA electronic annotation

Genes annotated directly: acts upstream of or within, IEA (14):
ASH1, CDC5, CPH1, CPH2, GLE1, HMO1, HST7, MAC1, MCM1, SNF5, STP1, SWI1, TEC1, WOR1

GO term: positive regulation of pseudohyphal growth by positive regulation of transcription from RNA polymerase II promoter
Any process that activates or increases the frequency, rate or extent of pseudohyphal growth by activating or increasing the frequency, rate or extent of transcription from an RNA polymerase II promoter.
Identifier: GO:1900461
Parent terms: is a positive regulation of transcription by RNA polymerase II; is a positive regulation of pseudohyphal growth
